Organism: Xenopus tropicalis
Source: Alliance of Genome Resources disease annotations
Evidence codes: IEA electronic annotation

Associated genes (2):
- duoxa1 (dual oxidase maturation factor 1): implicated via orthology, IEA based on DUOXA2 (Hsa)
- duoxa2 (dual oxidase maturation factor 2): implicated via orthology, IEA based on DUOXA2 (Hsa)

Disease: thyroid dyshormonogenesis 5
A familial thyroid dyshormonogenesis that has material basis in homozygous or compound heterozygous mutation in DUOXA2 on chromosome 15q21.1.
Identifier: DOID:0112184
Synonyms: congenital hypothyroidism due to dyshormonogenesis, 5; DUOXA2-related condition; genetic defect in thyroid hormonogenesis 5; TDH5; THYROGLOBULIN SYNTHESIS DEFECT
Parent terms: is a autosomal recessive disease; is a familial thyroid dyshormonogenesis
